Organism: Homo sapiens
Source: Harmonizome dataset GO Biological Process Annotations 2015
Set type: biological process

Genes (36):
ABL1 ABL2 ANXA1 ATP7A BATF BCL11B BCL3 BLM BRAF EOMES FOXP1 FUT7 GATA3 IFNG IL12B IL18R1 IL4 IRF1 ITK LEF1 NCOR1 NKX2-3 PAX1 PTGER4 RC3H1
RC3H2 RELB RORA RORC RPL22 RSAD2 SATB1 SEMA4A TCF7 TNFSF8 TXK

Gene set: alpha-beta t cell differentiation
The process in which a precursor cell type acquires the specialized features of an alpha-beta T cell. An alpha-beta T cell is a T cell that expresses an alpha-beta T cell receptor complex. (Gene Ontology, GO_0046632)
Link: http://amigo.geneontology.org/amigo/term/GO:0046632
